Organism: Homo sapiens
Source: RegNetwork

Targets (20):
- AHR (aryl hydrocarbon receptor)
- ATF7 (activating transcription factor 7)
- CBX3 (chromobox 3)
- CBX5 (chromobox 5)
- CDKN1A (cyclin dependent kinase inhibitor 1A)
- CREM (cAMP responsive element modulator)
- GTF2A1 (general transcription factor IIA subunit 1)
- GTF2A2 (general transcription factor IIA subunit 2)
- HTT (huntingtin)
- SP1 (Sp1 transcription factor)
- TAF1 (TATA-box binding protein associated factor 1)
- TAF10 (TATA-box binding protein associated factor 10)
- TAF11 (TATA-box binding protein associated factor 11)
- TAF12 (TATA-box binding protein associated factor 12)
- TAF2 (TATA-box binding protein associated factor 2)
- TAF5 (TATA-box binding protein associated factor 5)
- TAF6 (TATA-box binding protein associated factor 6)
- TAF7 (TATA-box binding protein associated factor 7)
- TAF8 (TATA-box binding protein associated factor 8)
- TAF9 (TATA-box binding protein associated factor 9)

Regulator: TAF4 (TATA-box binding protein associated factor 4)
